germinoma
Rattus norvegicus, Rat Genome Database disease ontology annotations

A germ cell cancer that lacks histologic differentiation. It usually refers to a tumor in the brain.

Identifier: DOID:3304
Synonyms: germinomas
Parent terms: is a brain cancer; is a germ cell cancer
Child terms with annotated genes: central nervous system germinoma (1); seminoma (29); dysgerminoma (7)
Evidence codes: ISO sequence orthology

Genes annotated directly (15):
- Braf (B-Raf proto-oncogene, serine/threonine kinase): ISO PMID:19289622
- Cbl (Cbl proto-oncogene): ISO from ClinVar PMID:24896186
- Ccnd2 (cyclin D2): ISO PMID:17167184
- Cdkn2a (cyclin-dependent kinase inhibitor 2A): ISO PMID:9554401
- Cdkn2a_v1: ISO PMID:9554401
- Cdkn2a_v2: ISO PMID:9554401
- Kit (KIT proto-oncogene receptor tyrosine kinase): ISO from ClinVar PMID:11208730
- Kras (KRAS proto-oncogene, GTPase): ISO from ClinVar PMID:11668624
- Mgp (matrix Gla protein): ISO PMID:1399132
- Nras (NRAS proto-oncogene, GTPase): ISO from ClinVar PMID:12727991
- Pdpn (podoplanin): ISO PMID:16718353
- Pik3cb (phosphatidylinositol-4,5-bisphosphate 3-kinase, catalytic subunit beta): ISO from ClinVar PMID:25982275
- Ptch1 (patched 1): ISO from ClinVar PMID:25741868
- Rac1 (Rac family small GTPase 1): ISO from ClinVar PMID:27993330
- Rras2 (RAS related 2): ISO from ClinVar PMID:17656362

Further genes annotated to more specific terms (29):
- Jup (junction plakoglobin)
- Xrcc1 (X-ray repair cross complementing 1)
- Zfp354a (zinc finger protein 354A)
- Inha (inhibin subunit alpha)
- Vegfa (vascular endothelial growth factor A)
- Set (Set nuclear proto-oncogene)
- Rb1 (RB transcriptional corepressor 1)
- Insr (insulin receptor)
- Chek2 (checkpoint kinase 2)
- Fgfr3 (fibroblast growth factor receptor 3)
- Tspy1 (testis specific protein, Y-linked 1)
- Entpd6 (ectonucleoside triphosphate diphosphohydrolase 6)
- Kcne1 (potassium voltage-gated channel subfamily E regulatory subunit 1)
- Plaat3 (phospholipase A and acyltransferase 3)
- Smad4 (SMAD family member 4)
- Tymp (thymidine phosphorylase)
- Hras (HRas proto-oncogene, GTPase)
- Fas (Fas cell surface death receptor)
- St14 (ST14 transmembrane serine protease matriptase)
- Pou5f1 (POU class 5 homeobox 1)
- Hmbs (hydroxymethylbilane synthase)
- Fgfr2 (fibroblast growth factor receptor 2)
- Fhit (fragile histidine triad diadenosine triphosphatase)
- Pcna (proliferating cell nuclear antigen)
- Faslg (Fas ligand)
- Prmt5 (protein arginine methyltransferase 5)
- Amhr2 (anti-Mullerian hormone receptor type 2)
- Pdgfra (platelet derived growth factor receptor alpha)
- Kcnq1 (potassium voltage-gated channel subfamily Q member 1)
